MEF2C-AS1
Homo sapiens, Enrichr library lncHUB lncRNA Co-Expression

Set type: genes whose expression correlates most with the named gene across public RNA-seq samples
Resource: https://amp.pharm.mssm.edu/lnchub/

Genes (100):
FAM78A, ABHD17A, DOK3, PET100, IFI27L2, CCDC85B, NPIPB3, ZNF70, ZNF394, C16orf86, LRRC37B, PMFBP1, FNBP1, ACRV1, ARRDC5, PIK3CD, FASTK, ZNF446, ARL17B, DPP10, STRIP1, MCMDC2, DNHD1, DOCK2, SPDYE9,
NPIPB6, RNF166, WAS, C3orf62, RPLP2, KRTAP4-16, SEC31B, GAB3, WDFY2, POLR2J2, CHST12, PARVG, CLASRP, P2RY8, S1PR4, FES, TPGS1, SPN, NUTM2G, P2RY11, RHOG, METTL22, RASSF1, CARD9, LENG9,
FAM228B, PRKCB, PIK3R6, FSCN3, BTK, TZMP1, NCKAP1L, CD160, DUSP28, ST3GAL3, INPP5D, PRMT7, DNLZ, RASGRP2, TLE6, HHLA1, CCDC200, FAM229A, LDHAL6A, SNRNP35, LYL1, ANKRD34A, PROCA1, STRADA, MYO18A,
BTBD18, ATG16L2, ZNF660, ARMC5, S100Z, NAA80, CCDC192, LAT2, RNASEH2C, REX1BD, ZNF333, STPG1, IKZF1, CLDND2, SHISAL2A, LINGO3, QTGAL, NDUFAF8, STIM2, HYPK, U2AF1L4, SPDYE8, NPIPB9, UNC5CL, FAM186B
